Gene list: Thrombocytosis, Autosomal Dominant
Species: Homo sapiens
Database: Enrichr library DisGeNET
Set type: genes associated with a disease
Resource: https://www.disgenet.org

Genes (9):
JAK2, TGFB1, THPO, PDGFB, CALR, PDGFA, SH2B3, FGF2, IFNA2
